Organism: Arabidopsis thaliana
Source: AGRIS AtRegNet (part 3 of 4)

DAP-seq targets, PMID 27203113, continued:
AT4G08790, AT4G08800, AT4G08820, AT4G08860, AT4G08868, AT4G08869, AT4G08872, AT4G08875, AT4G08876, AT4G08910, AT4G08945, AT4G08960, AT4G08967, AT4G08990, AT4G09070, AT4G09090, AT4G09130, AT4G09150, AT4G09160, AT4G09170, AT4G09313, AT4G09340, AT4G09360, AT4G09390, AT4G09432,
AT4G09440, AT4G09462, AT4G09500, AT4G09540, AT4G09580, AT4G09587, AT4G09640, AT4G09644, AT4G09647, AT4G09660, AT4G09700, AT4G09770, AT4G09880, AT4G09890, AT4G09930, AT4G09940, AT4G09950, AT4G09965, AT4G10030, AT4G10050, AT4G10060, AT4G10140, AT4G10150, AT4G10190, AT4G10201,
AT4G10220, AT4G10265, AT4G10290, AT4G10360, AT4G10370, AT4G10390, AT4G10440, AT4G10480, AT4G10490, AT4G10500, AT4G10507, AT4G10613, AT4G10630, AT4G10650, AT4G10655, AT4G10680, AT4G10695, AT4G10810, AT4G10845, AT4G10890, AT4G10925, AT4G11030, AT4G11040, AT4G11120, AT4G11160,
AT4G11170, AT4G11175, AT4G11190, AT4G11200, AT4G11210, AT4G11211, AT4G11230, AT4G11290, AT4G11310, AT4G11320, AT4G11340, AT4G11400, AT4G11410, AT4G11440, AT4G11450, AT4G11630, AT4G11655, AT4G11670, AT4G11680, AT4G11790, AT4G11810, AT4G11876, AT4G11910, AT4G11940, AT4G11950,
AT4G12050, AT4G12060, AT4G12090, AT4G12100, AT4G12115, AT4G12130, AT4G12140, AT4G12150, AT4G12190, AT4G12210, AT4G12240, AT4G12260, AT4G12275, AT4G12280, AT4G12290, AT4G12360, AT4G12370, AT4G12405, AT4G12410, AT4G12426, AT4G12432, AT4G12490, AT4G12520, AT4G12580, AT4G12640,
AT4G12750, AT4G12790, AT4G12810, AT4G12820, AT4G12830, AT4G12900, AT4G12917, AT4G12950, AT4G12980, AT4G13000, AT4G13030, AT4G13040, AT4G13100, AT4G13120, AT4G13150, AT4G13160, AT4G13200, AT4G13210, AT4G13263, AT4G13264, AT4G13266, AT4G13330, AT4G13360, AT4G13400, AT4G13450,
AT4G13455, AT4G13470, AT4G13500, AT4G13505, AT4G13580, AT4G13590, AT4G13600, AT4G13615, AT4G13620, AT4G13650, AT4G13690, AT4G13710, AT4G13790, AT4G13918, AT4G13960, AT4G13990, AT4G13992, AT4G14020, AT4G14060, AT4G14096, AT4G14160, AT4G14200, AT4G14250, AT4G14301, AT4G14305,
AT4G14320, AT4G14330, AT4G14345, AT4G14358, AT4G14368, AT4G14370, AT4G14380, AT4G14403, AT4G14470, AT4G14480, AT4G14490, AT4G14530, AT4G14548, AT4G14615, AT4G14620, AT4G14622, AT4G14650, AT4G14661, AT4G14730, AT4G14740, AT4G14743, AT4G14746, AT4G14819, AT4G14820, AT4G14900,
AT4G14920, AT4G14980, AT4G14990, AT4G15000, AT4G15020, AT4G15050, AT4G15061, AT4G15080, AT4G15120, AT4G15140, AT4G15150, AT4G15160, AT4G15240, AT4G15242, AT4G15270, AT4G15390, AT4G15420, AT4G15430, AT4G15450, AT4G15610, AT4G15620, AT4G15640, AT4G15650, AT4G15660, AT4G15670,
AT4G15680, AT4G15690, AT4G15700, AT4G15715, AT4G15830, AT4G15953, AT4G15970, AT4G16000, AT4G16008, AT4G16024, AT4G16040, AT4G16050, AT4G16100, AT4G16105, AT4G16140, AT4G16150, AT4G16155, AT4G16162, AT4G16180, AT4G16240, AT4G16330, AT4G16380, AT4G16442, AT4G16447, AT4G16451,
AT4G16490, AT4G16500, AT4G16540, AT4G16560, AT4G16563, AT4G16650, AT4G16660, AT4G16745, AT4G16748, AT4G16750, AT4G16765, AT4G16770, AT4G16790, AT4G16807, AT4G16830, AT4G16850, AT4G16935, AT4G17080, AT4G17140, AT4G17240, AT4G17310, AT4G17350, AT4G17360, AT4G17370, AT4G17390,
AT4G17420, AT4G17440, AT4G17486, AT4G17505, AT4G17565, AT4G17650, AT4G17660, AT4G17670, AT4G17690, AT4G17700, AT4G17780, AT4G17800, AT4G17810, AT4G17900, AT4G17940, AT4G17960, AT4G17990, AT4G18030, AT4G18070, AT4G18150, AT4G18220, AT4G18250, AT4G18260, AT4G18280, AT4G18282,
AT4G18335, AT4G18340, AT4G18380, AT4G18422, AT4G18425, AT4G18460, AT4G18500, AT4G18520, AT4G18530, AT4G18570, AT4G18630, AT4G18660, AT4G18810, AT4G18815, AT4G18820, AT4G18840, AT4G18850, AT4G18870, AT4G18900, AT4G19060, AT4G19112, AT4G19150, AT4G19160, AT4G19180, AT4G19200,
AT4G19220, AT4G19250, AT4G19380, AT4G19400, AT4G19410, AT4G19420, AT4G19440, AT4G19460, AT4G19500, AT4G19510, AT4G19520, AT4G19530, AT4G19570, AT4G19580, AT4G19590, AT4G19670, AT4G19720, AT4G19730, AT4G19740, AT4G19750, AT4G19760, AT4G19780, AT4G19829, AT4G19925, AT4G19930,
AT4G19950, AT4G20040, AT4G20095, AT4G20150, AT4G20160, AT4G20190, AT4G20210, AT4G20230, AT4G20290, AT4G20310, AT4G20320, AT4G20340, AT4G20430, AT4G20730, AT4G20760, AT4G20770, AT4G20790, AT4G20800, AT4G20830, AT4G20840, AT4G20880, AT4G20930, AT4G20970, AT4G21020, AT4G21213,
AT4G21215, AT4G21240, AT4G21360, AT4G21363, AT4G21500, AT4G21605, AT4G21660, AT4G21730, AT4G21740, AT4G21745, AT4G21780, AT4G21895, AT4G21910, AT4G21920, AT4G22060, AT4G22120, AT4G22160, AT4G22170, AT4G22212, AT4G22214, AT4G22250, AT4G22280, AT4G22310, AT4G22360, AT4G22430,
AT4G22440, AT4G22490, AT4G22513, AT4G22520, AT4G22545, AT4G22580, AT4G22592, AT4G22730, AT4G22770, AT4G22785, AT4G22790, AT4G22860, AT4G22960, AT4G22980, AT4G22990, AT4G23040, AT4G23110, AT4G23120, AT4G23340, AT4G23364, AT4G23370, AT4G23380, AT4G23390, AT4G23432, AT4G23440,
AT4G23470, AT4G23520, AT4G23580, AT4G23610, AT4G23720, AT4G23740, AT4G23770, AT4G23840, AT4G23870, AT4G24015, AT4G24025, AT4G24050, AT4G24060, AT4G24110, AT4G24175, AT4G24310, AT4G24420, AT4G24480, AT4G24550, AT4G24590, AT4G24610, AT4G24710, AT4G24780, AT4G24790, AT4G24810,
AT4G24820, AT4G24840, AT4G24860, AT4G24910, AT4G24974, AT4G25030, AT4G25210, AT4G25280, AT4G25330, AT4G25400, AT4G25410, AT4G25433, AT4G25610, AT4G25620, AT4G25835, AT4G25870, AT4G25885, AT4G25980, AT4G26020, AT4G26040, AT4G26120, AT4G26130, AT4G26280, AT4G26385, AT4G26483,
AT4G26490, AT4G26540, AT4G26550, AT4G26580, AT4G26620, AT4G26630, AT4G26660, AT4G26675, AT4G26701, AT4G26710, AT4G26830, AT4G26910, AT4G26920, AT4G26950, AT4G26980, AT4G26990, AT4G27220, AT4G27240, AT4G27340, AT4G27350, AT4G27360, AT4G27415, AT4G27435, AT4G27450, AT4G27480,
AT4G27510, AT4G27560, AT4G27590, AT4G27595, AT4G27654, AT4G27657, AT4G27740, AT4G27870, AT4G27875, AT4G27890, AT4G27900, AT4G27980, AT4G28100, AT4G28150, AT4G28290, AT4G28300, AT4G28330, AT4G28397, AT4G28400, AT4G28430, AT4G28564, AT4G28650, AT4G28775, AT4G28800, AT4G28811,
AT4G28815, AT4G28840, AT4G28940, AT4G29000, AT4G29020, AT4G29035, AT4G29090, AT4G29100, AT4G29103, AT4G29200, AT4G29240, AT4G29360, AT4G29410, AT4G29450, AT4G29520, AT4G29550, AT4G29580, AT4G29630, AT4G29640, AT4G29650, AT4G29654, AT4G29680, AT4G29710, AT4G29770, AT4G29790,
AT4G29920, AT4G29930, AT4G29950, AT4G29960, AT4G29980, AT4G30020, AT4G30040, AT4G30130, AT4G30150, AT4G30170, AT4G30180, AT4G30250, AT4G30310, AT4G30330, AT4G30350, AT4G30400, AT4G30410, AT4G30470, AT4G30500, AT4G30600, AT4G30630, AT4G30770, AT4G30940, AT4G30970, AT4G30990,
AT4G31000, AT4G31010, AT4G31030, AT4G31060, AT4G31100, AT4G31110, AT4G31115, AT4G31140, AT4G31240, AT4G31260, AT4G31280, AT4G31320, AT4G31330, AT4G31351, AT4G31360, AT4G31450, AT4G31460, AT4G31640, AT4G31660, AT4G31740, AT4G31830, AT4G31880, AT4G32000, AT4G32020, AT4G32030,
AT4G32050, AT4G32105, AT4G32140, AT4G32160, AT4G32175, AT4G32290, AT4G32295, AT4G32330, AT4G32340, AT4G32370, AT4G32378, AT4G32440, AT4G32470, AT4G32480, AT4G32510, AT4G32530, AT4G32600, AT4G32620, AT4G32670, AT4G32700, AT4G32780, AT4G32785, AT4G32800, AT4G32820, AT4G32860,
AT4G32920, AT4G32930, AT4G32950, AT4G32960, AT4G32990, AT4G33060, AT4G33070, AT4G33080, AT4G33110, AT4G33150, AT4G33160, AT4G33170, AT4G33380, AT4G33440, AT4G33550, AT4G33560, AT4G33590, AT4G33690, AT4G33700, AT4G33730, AT4G33740, AT4G33760, AT4G33780, AT4G33800, AT4G33840,
AT4G33870, AT4G33890, AT4G33900, AT4G33960, AT4G33985, AT4G34065, AT4G34090, AT4G34140, AT4G34180, AT4G34220, AT4G34320, AT4G34380, AT4G34400, AT4G34500, AT4G34540, AT4G34555, AT4G34560, AT4G34588, AT4G34600, AT4G34630, AT4G34670, AT4G34750, AT4G34760, AT4G34770, AT4G34950,
AT4G34960, AT4G34975, AT4G35070, AT4G35110, AT4G35120, AT4G35160, AT4G35165, AT4G35240, AT4G35270, AT4G35295, AT4G35380, AT4G35510, AT4G35660, AT4G35720, AT4G35725, AT4G35733, AT4G35750, AT4G35850, AT4G35905, AT4G35910, AT4G35940, AT4G35985, AT4G35987, AT4G36010, AT4G36080,
AT4G36105, AT4G36150, AT4G36170, AT4G36180, AT4G36230, AT4G36370, AT4G36430, AT4G36440, AT4G36470, AT4G36520, AT4G36550, AT4G36590, AT4G36640, AT4G36750, AT4G36790, AT4G36791, AT4G36840, AT4G36850, AT4G36925, AT4G36945, AT4G36970, AT4G36988, AT4G37022, AT4G37030, AT4G37080,
AT4G37095, AT4G37100, AT4G37110, AT4G37180, AT4G37220, AT4G37235, AT4G37240, AT4G37250, AT4G37280, AT4G37290, AT4G37295, AT4G37380, AT4G37520, AT4G37530, AT4G37550, AT4G37570, AT4G37608, AT4G37660, AT4G37690, AT4G37850, AT4G37860, AT4G37900, AT4G37950, AT4G38030, AT4G38050,
AT4G38200, AT4G38215, AT4G38340, AT4G38480, AT4G38660, AT4G38670, AT4G38760, AT4G38780, AT4G38790, AT4G38900, AT4G38950, AT4G39020, AT4G39040, AT4G39170, AT4G39190, AT4G39195, AT4G39240, AT4G39270, AT4G39300, AT4G39345, AT4G39380, AT4G39420, AT4G39600, AT4G39672, AT4G39675,
AT4G39690, AT4G39700, AT4G39720, AT4G39750, AT4G39753, AT4G39760, AT4G39780, AT4G39790, AT4G39795, AT4G39810, AT4G39840, AT4G39860, AT4G39870, AT4G39880, AT4G39952, AT4G39970, AT4G40011, AT4G40045, AT4G40050, AT5G01020, AT5G01030, AT5G01110, AT5G01140, AT5G01170, AT5G01175,
AT5G01200, AT5G01210, AT5G01260, AT5G01350, AT5G01365, AT5G01430, AT5G01445, AT5G01660, AT5G01700, AT5G01710, AT5G01712, AT5G01715, AT5G01720, AT5G01732, AT5G01740, AT5G01760, AT5G01849, AT5G01860, AT5G01881, AT5G01890, AT5G02220, AT5G02330, AT5G02385, AT5G02430, AT5G02460,
AT5G02480, AT5G02550, AT5G02570, AT5G02580, AT5G02590, AT5G02640, AT5G02680, AT5G02760, AT5G02890, AT5G02910, AT5G02920, AT5G02950, AT5G03130, AT5G03180, AT5G03230, AT5G03250, AT5G03310, AT5G03330, AT5G03370, AT5G03380, AT5G03390, AT5G03400, AT5G03430, AT5G03440, AT5G03460,
AT5G03490, AT5G03495, AT5G03560, AT5G03580, AT5G03590, AT5G03600, AT5G03610, AT5G03620, AT5G03640, AT5G03668, AT5G03705, AT5G03775, AT5G03795, AT5G03830, AT5G03837, AT5G03850, AT5G03870, AT5G03900, AT5G03990, AT5G04120, AT5G04160, AT5G04210, AT5G04310, AT5G04350, AT5G04460,
AT5G04480, AT5G04550, AT5G04650, AT5G04690, AT5G04730, AT5G04780, AT5G04840, AT5G04860, AT5G04880, AT5G04885, AT5G04980, AT5G05010, AT5G05020, AT5G05050, AT5G05090, AT5G05140, AT5G05190, AT5G05230, AT5G05310, AT5G05350, AT5G05365, AT5G05420, AT5G05530, AT5G05570, AT5G05650,
AT5G05657, AT5G05670, AT5G05790, AT5G05795, AT5G05820, AT5G05830, AT5G05840, AT5G05900, AT5G05965, AT5G06010, AT5G06020, AT5G06043, AT5G06060, AT5G06125, AT5G06130, AT5G06180, AT5G06330, AT5G06360, AT5G06370, AT5G06380, AT5G06400, AT5G06470, AT5G06480, AT5G06560, AT5G06570,
AT5G06610, AT5G06630, AT5G06634, AT5G06685, AT5G06700, AT5G06730, AT5G06750, AT5G06790, AT5G06830, AT5G06970, AT5G07020, AT5G07040, AT5G07152, AT5G07170, AT5G07260, AT5G07310, AT5G07322, AT5G07330, AT5G07410, AT5G07430, AT5G07475, AT5G07620, AT5G07685, AT5G07710, AT5G07740,
AT5G07790, AT5G07800, AT5G07810, AT5G07940, AT5G07970, AT5G07980, AT5G08010, AT5G08075, AT5G08139, AT5G08180, AT5G08230, AT5G08240, AT5G08350, AT5G08390, AT5G08430, AT5G08440, AT5G08460, AT5G08500, AT5G08505, AT5G08520, AT5G08650, AT5G08670, AT5G08695, AT5G09340, AT5G09345,
AT5G09430, AT5G09445, AT5G09450, AT5G09460, AT5G09461, AT5G09462, AT5G09463, AT5G09720, AT5G09755, AT5G09770, AT5G09780, AT5G09800, AT5G09840, AT5G09850, AT5G09876, AT5G10020, AT5G10040, AT5G10110, AT5G10130, AT5G10160, AT5G10200, AT5G10235, AT5G10278, AT5G10290, AT5G10310,
AT5G10350, AT5G10455, AT5G10504, AT5G10570, AT5G10580, AT5G10590, AT5G10625, AT5G10650, AT5G10710, AT5G10750, AT5G10770, AT5G10780, AT5G10820, AT5G10890, AT5G10950, AT5G10970, AT5G10980, AT5G11020, AT5G11027, AT5G11080, AT5G11130, AT5G11140, AT5G11220, AT5G11242, AT5G11325,
AT5G11360, AT5G11416, AT5G11460, AT5G11470, AT5G11475, AT5G11500, AT5G11570, AT5G11580, AT5G11660, AT5G11750, AT5G11760, AT5G11770, AT5G11840, AT5G11910, AT5G11960, AT5G11970, AT5G11990, AT5G12050, AT5G12060, AT5G12085, AT5G12190, AT5G12310, AT5G12360, AT5G12410, AT5G12440,
AT5G12450, AT5G12460, AT5G12470, AT5G12880, AT5G12890, AT5G12900, AT5G12910, AT5G12920, AT5G12930, AT5G12970, AT5G13030, AT5G13090, AT5G13140, AT5G13181, AT5G13240, AT5G13250, AT5G13370, AT5G13410, AT5G13560, AT5G13590, AT5G13620, AT5G13760, AT5G13770, AT5G13880, AT5G13980,
AT5G14035, AT5G14090, AT5G14210, AT5G14230, AT5G14360, AT5G14370, AT5G14390, AT5G14410, AT5G14480, AT5G14495, AT5G14580, AT5G14690, AT5G14700, AT5G14720, AT5G14770, AT5G14790, AT5G14860, AT5G14880, AT5G14890, AT5G14900, AT5G14940, AT5G14970, AT5G15010, AT5G15070, AT5G15120,
AT5G15190, AT5G15254, AT5G15265, AT5G15300, AT5G15560, AT5G15640, AT5G15660, AT5G15670, AT5G15680, AT5G15740, AT5G15750, AT5G15790, AT5G15815, AT5G15845, AT5G15940, AT5G15990, AT5G16010, AT5G16030, AT5G16090, AT5G16110, AT5G16200, AT5G16230, AT5G16286, AT5G16450, AT5G16470,
AT5G16520, AT5G16550, AT5G16567, AT5G16590, AT5G16610, AT5G16660, AT5G16680, AT5G16700, AT5G16720, AT5G16740, AT5G16800, AT5G16880, AT5G17070, AT5G17073, AT5G17080, AT5G17140, AT5G17190, AT5G17270, AT5G17340, AT5G17390, AT5G17410, AT5G17440, AT5G17460, AT5G17470, AT5G17560,
AT5G17570, AT5G17650, AT5G17730, AT5G17750, AT5G17760, AT5G17795, AT5G17840, AT5G17847, AT5G17850, AT5G17900, AT5G17960, AT5G17980, AT5G18065, AT5G18150, AT5G18250, AT5G18260, AT5G18310, AT5G18320, AT5G18400, AT5G18420, AT5G18450, AT5G18460, AT5G18500, AT5G18540, AT5G18550,
AT5G18590, AT5G18610, AT5G18650, AT5G18720, AT5G18750, AT5G18770, AT5G18920, AT5G18950, AT5G18980, AT5G18990, AT5G19060, AT5G19090, AT5G19095, AT5G19120, AT5G19130, AT5G19172, AT5G19250, AT5G19257, AT5G19430, AT5G19480, AT5G19485, AT5G19510, AT5G19700, AT5G19740, AT5G19875,
AT5G19880, AT5G19900, AT5G19960, AT5G20030, AT5G20045, AT5G20080, AT5G20100, AT5G20110, AT5G20120, AT5G20225, AT5G20260, AT5G20440, AT5G20460, AT5G20580, AT5G20600, AT5G20670, AT5G20700, AT5G20736, AT5G20780, AT5G20810, AT5G20840, AT5G20860, AT5G20885, AT5G20940, AT5G20950,
AT5G21030, AT5G21090, AT5G21105, AT5G21110, AT5G21125, AT5G21222, AT5G21280, AT5G21378, AT5G21535, AT5G21910, AT5G21950, AT5G21970, AT5G22090, AT5G22100, AT5G22150, AT5G22160, AT5G22190, AT5G22200, AT5G22210, AT5G22310, AT5G22340, AT5G22390, AT5G22400, AT5G22430, AT5G22460,
AT5G22470, AT5G22550, AT5G22555, AT5G22560, AT5G22600, AT5G22620, AT5G22660, AT5G22720, AT5G22730, AT5G22760, AT5G22780, AT5G22791, AT5G22794, AT5G22810, AT5G22850, AT5G22860, AT5G22920, AT5G22930, AT5G22970, AT5G22990, AT5G23027, AT5G23100, AT5G23110, AT5G23170, AT5G23180,
AT5G23212, AT5G23235, AT5G23240, AT5G23250, AT5G23280, AT5G23340, AT5G23350, AT5G23360, AT5G23370, AT5G23380, AT5G23390, AT5G23400, AT5G23405, AT5G23430, AT5G23480, AT5G23665, AT5G23760, AT5G23830, AT5G23850, AT5G23920, AT5G23989, AT5G24000, AT5G24060, AT5G24165, AT5G24190,
AT5G24220, AT5G24230, AT5G24250, AT5G24320, AT5G24390, AT5G24430, AT5G24460, AT5G24570, AT5G24580, AT5G24600, AT5G24610, AT5G24680, AT5G24735, AT5G24760, AT5G24810, AT5G24840, AT5G24870, AT5G24879, AT5G24890, AT5G24940, AT5G24990, AT5G25050, AT5G25102, AT5G25210, AT5G25230,
AT5G25240, AT5G25270, AT5G25280, AT5G25290, AT5G25360, AT5G25410, AT5G25415, AT5G25475, AT5G25490, AT5G25500, AT5G25590, AT5G25615, AT5G25625, AT5G25770, AT5G25800, AT5G25840, AT5G26080, AT5G26090, AT5G26100, AT5G26190, AT5G26220, AT5G26233, AT5G26262, AT5G26280, AT5G26286,
AT5G26300, AT5G26330, AT5G26617, AT5G26620, AT5G26622, AT5G26630, AT5G26670, AT5G26673, AT5G26680, AT5G26710, AT5G26730, AT5G26731, AT5G26740, AT5G26770, AT5G26800, AT5G26810, AT5G26840, AT5G26848, AT5G26912, AT5G27220, AT5G27238, AT5G27370, AT5G27530, AT5G27603, AT5G27606,
AT5G27700, AT5G27705, AT5G27750, AT5G27800, AT5G27820, AT5G27850, AT5G27902, AT5G27925, AT5G27930, AT5G27950, AT5G27965, AT5G27970, AT5G27980, AT5G28040, AT5G28052, AT5G28140, AT5G28145, AT5G28170, AT5G28190, AT5G28225, AT5G28237, AT5G28253, AT5G28280, AT5G28285, AT5G28300,
AT5G28400, AT5G28450, AT5G28463, AT5G28465, AT5G28469, AT5G28470, AT5G28487, AT5G28497, AT5G28515, AT5G28523, AT5G28524, AT5G28525, AT5G28527, AT5G28535, AT5G28545, AT5G28560, AT5G28570, AT5G28580, AT5G28600, AT5G28605, AT5G28620, AT5G28630, AT5G28642, AT5G28644, AT5G28662,
AT5G28664, AT5G28671, AT5G28690, AT5G28698, AT5G28700, AT5G28765, AT5G28785, AT5G28821, AT5G28823, AT5G28860, AT5G28865, AT5G28880, AT5G28885, AT5G28886, AT5G28888, AT5G28894, AT5G28897, AT5G28910, AT5G28927, AT5G28935, AT5G28940, AT5G28950, AT5G28970, AT5G29015, AT5G29026,
AT5G29030, AT5G29031, AT5G29033, AT5G29054, AT5G29550, AT5G29613, AT5G29624, AT5G29807, AT5G29890, AT5G29975, AT5G30390, AT5G30584, AT5G31804, AT5G32037, AT5G32410, AT5G32440, AT5G32569, AT5G32605, AT5G32616, AT5G32628, AT5G32654, AT5G32678, AT5G32690, AT5G32702, AT5G33070,
AT5G33270, AT5G33285, AT5G33330, AT5G33370, AT5G33405, AT5G33410, AT5G33421, AT5G33428, AT5G33432, AT5G33624, AT5G33715, AT5G34828, AT5G34835, AT5G34847, AT5G34849, AT5G34852, AT5G34864, AT5G34867, AT5G34871, AT5G34880, AT5G34925, AT5G34930, AT5G34945, AT5G35100, AT5G35110,
AT5G35118, AT5G35160, AT5G35207, AT5G35240, AT5G35280, AT5G35339, AT5G35341, AT5G35400, AT5G35413, AT5G35416, AT5G35420, AT5G35425, AT5G35430, AT5G35460, AT5G35470, AT5G35475, AT5G35525, AT5G35560, AT5G35601, AT5G35605, AT5G35610, AT5G35657, AT5G35732, AT5G35736, AT5G35753,
AT5G35760, AT5G35780, AT5G35796, AT5G35798, AT5G35800, AT5G35860, AT5G35880, AT5G35912, AT5G35914, AT5G35930, AT5G35932, AT5G35945, AT5G35950, AT5G35960, AT5G35965, AT5G36001, AT5G36015, AT5G36080, AT5G36090, AT5G36160, AT5G36190, AT5G36200, AT5G36223, AT5G36226, AT5G36240,
AT5G36260, AT5G36270, AT5G36290, AT5G36293, AT5G36296, AT5G36297, AT5G36300, AT5G36903, AT5G36925, AT5G36935, AT5G36937, AT5G36960, AT5G36990, AT5G37017, AT5G37070, AT5G37072, AT5G37080, AT5G37140, AT5G37240, AT5G37250, AT5G37270, AT5G37310, AT5G37330, AT5G37360, AT5G37380,
AT5G37440, AT5G37476, AT5G37480, AT5G37530, AT5G37540, AT5G37710, AT5G37732, AT5G37740, AT5G37750, AT5G37790, AT5G37795, AT5G37840, AT5G37860, AT5G37875, AT5G37880, AT5G37890, AT5G37900, AT5G37940, AT5G37960, AT5G37990, AT5G38000, AT5G38010, AT5G38035, AT5G38037, AT5G38070,
AT5G38096, AT5G38100, AT5G38155, AT5G38170, AT5G38197, AT5G38200, AT5G38212, AT5G38220, AT5G38260, AT5G38270, AT5G38275, AT5G38310, AT5G38320, AT5G38393, AT5G38460, AT5G38510, AT5G38540, AT5G38570, AT5G38650, AT5G38690, AT5G38720, AT5G38760, AT5G38820, AT5G38840, AT5G38895,
AT5G38960, AT5G38975, AT5G38980, AT5G39110, AT5G39205, AT5G39230, AT5G39240, AT5G39245, AT5G39250, AT5G39330, AT5G39380, AT5G39410, AT5G39430, AT5G39471, AT5G39473, AT5G39480, AT5G39532, AT5G39540, AT5G39581, AT5G39770, AT5G39785, AT5G39850, AT5G39865, AT5G39870, AT5G39980,
AT5G40000, AT5G40040, AT5G40060, AT5G40130, AT5G40140, AT5G40150, AT5G40250, AT5G40270, AT5G40275, AT5G40290, AT5G40300, AT5G40316, AT5G40450, AT5G40460, AT5G40470, AT5G40540, AT5G40600, AT5G40620, AT5G40640, AT5G40690, AT5G40700, AT5G40710, AT5G40720, AT5G40800, AT5G40810,
AT5G40860, AT5G40910, AT5G40920, AT5G40960, AT5G40970, AT5G40980, AT5G41030, AT5G41060, AT5G41100, AT5G41110, AT5G41120, AT5G41130, AT5G41140, AT5G41180, AT5G41190, AT5G41310, AT5G41350, AT5G41380, AT5G41400, AT5G41401, AT5G41420, AT5G41450, AT5G41470, AT5G41580, AT5G41605,
AT5G41620, AT5G41630, AT5G41640, AT5G41685, AT5G41690, AT5G41720, AT5G41740, AT5G41750, AT5G41760, AT5G41765, AT5G41780, AT5G41800, AT5G41920, AT5G41960, AT5G41970, AT5G42053, AT5G42146, AT5G42200, AT5G42203, AT5G42210, AT5G42232, AT5G42235, AT5G42280, AT5G42325, AT5G42360,
AT5G42370, AT5G42405, AT5G42430, AT5G42500, AT5G42560, AT5G42570, AT5G42610, AT5G42620, AT5G42635, AT5G42655, AT5G42660, AT5G42720, AT5G42730, AT5G42860, AT5G42905, AT5G42930, AT5G42940, AT5G42950, AT5G42965, AT5G43000, AT5G43066, AT5G43150, AT5G43180, AT5G43200, AT5G43210,
AT5G43240, AT5G43260, AT5G43390, AT5G43410, AT5G43455, AT5G43535, AT5G43620, AT5G43680, AT5G43745, AT5G43755, AT5G43790, AT5G43910, AT5G43960, AT5G44005, AT5G44040, AT5G44060, AT5G44065, AT5G44080, AT5G44090, AT5G44150, AT5G44170, AT5G44220, AT5G44250, AT5G44260, AT5G44265,
AT5G44306, AT5G44350, AT5G44390, AT5G44400, AT5G44410, AT5G44418, AT5G44470, AT5G44520, AT5G44550, AT5G44565, AT5G44568, AT5G44570, AT5G44574, AT5G44578, AT5G44582, AT5G44585, AT5G44630, AT5G44660, AT5G44720, AT5G44760, AT5G44770, AT5G44894, AT5G44910, AT5G44940, AT5G44960,
AT5G44973, AT5G45000, AT5G45030, AT5G45095, AT5G45113, AT5G45120, AT5G45170, AT5G45190, AT5G45200, AT5G45210, AT5G45220, AT5G45230, AT5G45240, AT5G45275, AT5G45276, AT5G45310, AT5G45350, AT5G45428, AT5G45450, AT5G45480, AT5G45500, AT5G45540, AT5G45570, AT5G45580, AT5G45620,
AT5G45630, AT5G45690, AT5G45745, AT5G45760, AT5G45790, AT5G45920, AT5G45950, AT5G45960, AT5G46000, AT5G46010, AT5G46013, AT5G46040, AT5G46080, AT5G46115, AT5G46150, AT5G46160, AT5G46170, AT5G46200, AT5G46295, AT5G46300, AT5G46500, AT5G46530, AT5G46550, AT5G46580, AT5G46595,
AT5G46600, AT5G46610, AT5G46620, AT5G46660, AT5G46680, AT5G46710, AT5G46730, AT5G46770, AT5G46780, AT5G46820, AT5G46850, AT5G46874, AT5G46890, AT5G46900, AT5G46910, AT5G46915, AT5G46970, AT5G47050, AT5G47060, AT5G47070, AT5G47130, AT5G47150, AT5G47160, AT5G47170, AT5G47180,
AT5G47430, AT5G47510, AT5G47610, AT5G47660, AT5G47700, AT5G47710, AT5G47730, AT5G47800, AT5G47818, AT5G47830, AT5G47860, AT5G47928, AT5G47940, AT5G47950, AT5G47980, AT5G48020, AT5G48060, AT5G48110, AT5G48175, AT5G48200, AT5G48205, AT5G48290, AT5G48385, AT5G48460, AT5G48465,
AT5G48490, AT5G48500, AT5G48510, AT5G48515, AT5G48560, AT5G48605, AT5G48610, AT5G48630, AT5G48650, AT5G48660, AT5G48680, AT5G48710, AT5G48750, AT5G48790, AT5G48800, AT5G48970, AT5G49015, AT5G49050, AT5G49090, AT5G49100, AT5G49110, AT5G49120, AT5G49130, AT5G49170, AT5G49215,
AT5G49250, AT5G49260, AT5G49280, AT5G49320, AT5G49350, AT5G49370, AT5G49380, AT5G49410, AT5G49465, AT5G49470, AT5G49525, AT5G49530, AT5G49540, AT5G49580, AT5G49665, AT5G49680, AT5G49690, AT5G49700, AT5G49800, AT5G49850, AT5G49860, AT5G49900, AT5G49960, AT5G49990, AT5G50000,
AT5G50010, AT5G50011, AT5G50012, AT5G50020, AT5G50040, AT5G50050, AT5G50090, AT5G50120, AT5G50130, AT5G50150, AT5G50180, AT5G50220, AT5G50290, AT5G50310, AT5G50340, AT5G50350, AT5G50410, AT5G50420, AT5G50460, AT5G50780, AT5G50801, AT5G50860, AT5G50900, AT5G50915, AT5G50970,
AT5G50990, AT5G51055, AT5G51150, AT5G51190, AT5G51195, AT5G51270, AT5G51320, AT5G51340, AT5G51410, AT5G51470, AT5G51510, AT5G51560, AT5G51570, AT5G51590, AT5G51650, AT5G51670, AT5G51680, AT5G51770, AT5G51790, AT5G51795, AT5G51800, AT5G51812, AT5G51880, AT5G51920, AT5G51930,
AT5G52010, AT5G52020, AT5G52050, AT5G52055, AT5G52070, AT5G52270, AT5G52280, AT5G52390, AT5G52430, AT5G52495, AT5G52530, AT5G52650, AT5G52700, AT5G52710, AT5G52750, AT5G52770, AT5G52800, AT5G52820, AT5G52840, AT5G52882, AT5G52890, AT5G52901, AT5G52940, AT5G52990, AT5G53010,
AT5G53020, AT5G53030, AT5G53110, AT5G53140, AT5G53144, AT5G53380, AT5G53410, AT5G53420, AT5G53451, AT5G53486, AT5G53500, AT5G53570, AT5G53592, AT5G53600, AT5G53730, AT5G53740, AT5G53750, AT5G53790, AT5G53800, AT5G53820, AT5G53830, AT5G53880, AT5G53900, AT5G53910, AT5G53960,
AT5G54067, AT5G54090, AT5G54145, AT5G54210, AT5G54220, AT5G54240, AT5G54300, AT5G54400, AT5G54410, AT5G54460, AT5G54520, AT5G54569, AT5G54661, AT5G54720, AT5G54930, AT5G54950, AT5G54980, AT5G55010, AT5G55050, AT5G55056, AT5G55100, AT5G55270, AT5G55290, AT5G55380, AT5G55430,
AT5G55508, AT5G55530, AT5G55550, AT5G55560, AT5G55565, AT5G55620, AT5G55650, AT5G55720, AT5G55830, AT5G55855, AT5G55860, AT5G55870, AT5G55900, AT5G55950, AT5G56040, AT5G56050, AT5G56060, AT5G56075, AT5G56120, AT5G56200, AT5G56220, AT5G56430, AT5G56440, AT5G56460, AT5G56530,
AT5G56544, AT5G56570, AT5G56590, AT5G56610, AT5G56690, AT5G56790, AT5G56830, AT5G56840, AT5G56850, AT5G56880, AT5G56890, AT5G56910, AT5G56920, AT5G56975, AT5G56990, AT5G57035, AT5G57040, AT5G57060, AT5G57070, AT5G57080, AT5G57100, AT5G57123, AT5G57126, AT5G57130, AT5G57150,
AT5G57170, AT5G57181, AT5G57330, AT5G57391, AT5G57400, AT5G57410, AT5G57480, AT5G57500, AT5G57510, AT5G57610, AT5G57625, AT5G57640, AT5G57655, AT5G57670, AT5G57700, AT5G57710, AT5G57720, AT5G57730, AT5G57750, AT5G57770, AT5G57840, AT5G57887, AT5G57910, AT5G58000, AT5G58030,
AT5G58100, AT5G58110, AT5G58120, AT5G58160, AT5G58300, AT5G58330, AT5G58375, AT5G58390, AT5G58410, AT5G58495, AT5G58530, AT5G58610, AT5G58680, AT5G58784, AT5G58787, AT5G58900, AT5G58920, AT5G59000, AT5G59020, AT5G59050, AT5G59080, AT5G59105, AT5G59110, AT5G59130, AT5G59260,
AT5G59350, AT5G59360, AT5G59390, AT5G59450, AT5G59470, AT5G59540, AT5G59662, AT5G59770, AT5G59790, AT5G59830, AT5G59990, AT5G60080, AT5G60142, AT5G60160, AT5G60260, AT5G60400, AT5G60430, AT5G60460, AT5G60553, AT5G60590, AT5G60610, AT5G60630, AT5G60670, AT5G60680, AT5G60700,
AT5G60710, AT5G60730, AT5G60750, AT5G60760, AT5G60805, AT5G60820, AT5G60945, AT5G60980, AT5G61090, AT5G61120, AT5G61140, AT5G61190, AT5G61290, AT5G61300, AT5G61330, AT5G61412, AT5G61445, AT5G61470, AT5G61490, AT5G61530, AT5G61560, AT5G61570, AT5G61970, AT5G61997, AT5G62030,
AT5G62080, AT5G62130, AT5G62150, AT5G62260, AT5G62350, AT5G62360, AT5G62420, AT5G62560, AT5G62576, AT5G62580, AT5G62620, AT5G62660, AT5G62710, AT5G62750, AT5G62770, AT5G62780, AT5G62800, AT5G62820, AT5G62865, AT5G62890, AT5G62900, AT5G62910, AT5G62950, AT5G62960, AT5G63040,
AT5G63060, AT5G63087, AT5G63135, AT5G63180, AT5G63190, AT5G63220, AT5G63230, AT5G63250, AT5G63260, AT5G63300, AT5G63410, AT5G63520, AT5G63550, AT5G63620, AT5G63640, AT5G63700, AT5G63710, AT5G63905, AT5G63930, AT5G63940, AT5G63941, AT5G64030, AT5G64100, AT5G64190, AT5G64220,
AT5G64250, AT5G64341, AT5G64342, AT5G64343, AT5G64430, AT5G64650, AT5G64690, AT5G64710, AT5G64735, AT5G64816, AT5G64855, AT5G64880, AT5G65000, AT5G65040, AT5G65130, AT5G65170, AT5G65180, AT5G65207, AT5G65220, AT5G65240, AT5G65250, AT5G65260, AT5G65300, AT5G65305, AT5G65320,
AT5G65340, AT5G65380, AT5G65445, AT5G65470, AT5G65500, AT5G65575, AT5G65590, AT5G65660, AT5G65676, AT5G65687, AT5G65920, AT5G65925, AT5G65980, AT5G66050, AT5G66070, AT5G66150, AT5G66180, AT5G66370, AT5G66420, AT5G66430, AT5G66440, AT5G66455, AT5G66500, AT5G66550, AT5G66560,
AT5G66600, AT5G66607, AT5G66650, AT5G66670, AT5G66710, AT5G66740, AT5G66770, AT5G66815, AT5G66816, AT5G66817, AT5G66820, AT5G66840, AT5G66950, AT5G67000, AT5G67010, AT5G67020, AT5G67090, AT5G67120, AT5G67140, AT5G67200, AT5G67265, AT5G67290, AT5G67340, AT5G67350, AT5G67430,
AT5G67460, AT5G67490, AT5G67550, AT5G67630, AT5G67640, ATARD2, ATATH8, ATAUX2-11, ATB BETA, ATB' DELTA, ATB' GAMMA, ATBETAFRUCT4, ATBFRUCT1, ATBRXL2, ATC, ATCAD4, AtCDC48B, ATCES1, ATCHR12, ATCHX1, ATCHX7, ATCOAE, ATCRT1, ATCSA-1, ATCSLA09,
ATCSLC08, ATCTH, ATDOF4.2, ATE1, ATE2F2, ATFP8, ATG18C, ATG18D, ATG18G, ATG18H, ATG8B, ATGP4, ATH1, ATHB-15, ATHB13, ATHB54, ATHM2, ATHXK4, AtIPCS1, AtIPCS2, ATK2, ATK3, ATK4, AtkdsA1, ATKRS-1,
ATL15, ATL2, ATL3, ATL4, ATL43, ATL4H, ATL5, ATL63, ATL8, ATLIG4, ATM, ATM1, ATMAK3, ATMAP65-6, ATMND1, ATMPK13, ATMS1, AtMT4b, ATMYC1, ATN1, ATOEP16-2, ATOZI1, ATPK7, ATPMEPCRD, ATPXG2

Transcription factor: BBX31 (AT3G21890)
